central nervous system morphogenesis
Danio rerio, Gene Ontology annotations

The process in which the anatomical structure of the central nervous system is generated and organized. The central nervous system is the core nervous system that serves an integrating and coordinating function. In vertebrates it consists of the brain and spinal cord. In those invertebrates with a central nervous system it typically consists of a brain, cerebral ganglia and a nerve cord.

Identifier: GO:0021551
Parent terms: is a anatomical structure morphogenesis; part of central nervous system development
Child terms with annotated genes: central nervous system formation (3)
Aspect: biological process
Evidence codes: IMP mutant phenotype

Genes annotated directly (11):
- cops6 (COP9 signalosome subunit 6): acts upstream of or within, IMP PMID:20040115
- cyld (CYLD lysine 63 deubiquitinase): acts upstream of or within, IMP PMID:20040115
- josd2 (Josephin domain containing 2): acts upstream of or within, IMP PMID:20040115
- usp19 (ubiquitin specific peptidase 19): acts upstream of or within, IMP PMID:20040115
- usp20 (ubiquitin specific peptidase 20): acts upstream of or within, IMP PMID:20040115
- usp21 (ubiquitin specific peptidase 21): acts upstream of or within, IMP PMID:20040115
- usp24 (ubiquitin specific peptidase 24): acts upstream of or within, IMP PMID:20040115
- usp28 (ubiquitin specific peptidase 28): acts upstream of or within, IMP PMID:20040115
- usp37 (ubiquitin specific peptidase 37): acts upstream of or within, IMP PMID:20040115
- usp44 (ubiquitin specific peptidase 44): acts upstream of or within, IMP PMID:20040115
- zranb1b (zinc finger, RAN-binding domain containing 1b): acts upstream of or within, IMP PMID:20040115

Further genes annotated to more specific terms (3):
- sptbn1 (spectrin, beta, non-erythrocytic 1)
- sptbn4b (spectrin, beta, non-erythrocytic 4b)
- acvr1l (activin A receptor, type 1 like)
